GO term: prostaglandin D2 11-ketoreductase activity
Species: Bos taurus
Database: Gene Ontology annotations
Description: Catalysis of the reaction: prostaglandin D2 + H+ + NADPH = 11-epi-prostaglandin F2alpha + NADP+.
Identifier: GO:0036131
Synonyms: PGD2 11-ketoreductase; prostaglandin 11-keto reductase
Parent terms: is a oxidoreductase activity, acting on the CH-OH group of donors, NAD or NADP as acceptor
Aspect: molecular function
Evidence codes: IEA electronic annotation; ISS sequence or structural similarity

Genes annotated directly (1):
- AKR1C3: enables, ISS; IEA
